Hermansky-Pudlak syndrome 1
Rattus norvegicus, Rat Genome Database disease ontology annotations

A Hermansky-Pudlak syndrome that has material basis in homozygous or compound heterozygous mutation in the HPS1 gene on chromosome 10q24.

Identifier: DOID:0060539
Synonyms: albinism with hemorrhagic diathesis and pigmented reticuloendothelial cells; delta storage pool disease; HPS1; HPS1-RELATED CONDITION
Parent terms: is a Hermansky-Pudlak syndrome; is a Albinism
Evidence codes: ISO sequence orthology; ISS sequence or structural similarity

Genes annotated directly (9):
- Ap3b1 (adaptor related protein complex 3 subunit beta 1): ISO from ClinVar PMID:25741868
- Ap3d1 (adaptor related protein complex 3 subunit delta 1): ISS from MouseDO
- Bloc1s6 (biogenesis of lysosomal organelles complex 1 subunit 6): ISO from ClinVar PMID:25741868
- Etv6 (ETS variant transcription factor 6): ISO from ClinVar PMID:25741868
- Hps1 (HPS1, biogenesis of lysosomal organelles complex 3 subunit 1): ISO from CTD; ISO from OMIM; ISO from ClinVar PMID:10971344; 3 more
- Hps3 (HPS3, biogenesis of lysosomal organelles complex 2 subunit 1): ISO from ClinVar PMID:24033266
- Hps5 (HPS5, biogenesis of lysosomal organelles complex 2 subunit 2): ISO from ClinVar PMID:25741868
- Hps6 (HPS6, biogenesis of lysosomal organelles complex 2 subunit 3): ISO from ClinVar PMID:12548288
- Rab27a (RAB27A, member RAS oncogene family): ISS from MouseDO
